HOXB9 (homeobox B9)
Homo sapiens, ChEA3 tissue library, hematopoietic

Content: genes co-expressed with the factor in samples of this tissue

Co-expressed genes (300):
HOXB8, COLGALT2, MAGEA9B, REEP6, RP13-77O11.8, SSX15P, GAGE2A, SEPTIN5, TMUB1, OPLAH, YDJC, CTC-360G5.8, PKP3, PRAME, MAGEA12, GAGE2E, GAGE12F, GAGE12G, ALDH1A2, LONP1, RHOXF2, FOXL2, FGF21, ITPKA, NOTUM,
KISS1R, MAGEA2B, KLK13, SLC4A2, MAGEA2, MAGEA6, ASNS, DUSP13B, HMGA1P1, VARS1, CD164L2, HAPLN2, FLNC, CBS, MAPK15, SOHLH1, PYCR1, FDXR, RFPL4B, RP11-805F19.4, SESN2, SYNGR3, CHAC1, HEPH, HJV,
GRIN2D, DDIT4, CTAG2, ECI1, RP11-622O11.5, SLC25A1, RAC3, GBX2, ABCB10P4, MAGEC1, CELSR2, DUSP8P2, AC012512.1, HMGA1, IQSEC2, MAGEA3, ERICH2, SNCG, CCDC116, GJD3, GAGE12C, GAGE12D, HOXB1, ROR2, LTBP4,
NCOR1P2, CBARP, TMEM54, LINGO1, DVL1, SLC25A24P2, ADAMTS14, ICAM5, MAGEB1, AARS1, VCX3B, CYP2F2P, OR51B4, USP20, HIC2, HDGFL1, SDF2L1, TRIB3, VCX3A, ARHGAP39, CSAG1, UBE2S, TMEM247, DGCR2, RP11-536P16.5,
CIMAP1D, GDF15, MYRF, ATF5, MAGEB2, PCSK4, CSAG3, SPRR2D, BCL2L12, CCNO, CDC45, CICP23, KCNH2, ABCB10P3, OR8G3, CPED1, ARVCF, OR2AT4, RP11-152F13.10, FOXD3, RP11-215A19.2, ASNSP1, GOLGA2P7, NFKBIL1, CCDC106,
IQCF6, CT45A10, KRT12, RP11-555K2.2, STAR, PIM1, SERPINC1, LMTK3, MED15, SEPTIN8, PASD1, FOXA3, ARHGEF25, MDK, RANBP1, NAA11, CDT1, NMU, ABCA3, HOXB2, RP6-186E3.1, SARS1, ADAMTSL4, CT55, PFDN6,
RP11-357K9.2, MYBPHL, CTXN1, HBE1, YIF1B, HIRA, RP11-402P6.12, TNNI3, CT45A2, GAGE1, CPZ, SPATC1L, ESRRA, GAL, TNNT1, MTNR1A, XAGE1A, CLIC1, GS1-600G8.4, MIMS3P, ELK1, CDC42EP1, RP11-30H9.1, POLR2CP1, VENTXP3,
SLC1A5, CSPG5, MAGEA1, CTD-2134P3.2, NOC2L, TUBA3C, AP1S1, SIX5, VCX, WI2-1896O14.1, GTF2H4, ZNF280A, AMH, DLX1, CPLANE2, PDAP1, SPDYC, BAG6, JAG2, RNASEH1P1, XAGE1B, OR52D1, FGFR3, TRAP1, CCDC71L,
PAGE1, GDF2, GTPBP2, C19orf81, RP1-20I3.3, ENDOG, DYNC2I2, ALG1L13P, UBAC1, COMTD1, KLK1, GAGE13, B4GALNT1, ST6GALNAC1, KRT19P1, DUSP8P1, HYOU1, HMX3, CT47A11, PAGE5, PHF19, OR51K1P, SNTA1, RPS2, AC234582.2,
PCSK9, CIZ1, ZNF598, BCAN, SACK1H, CDC34, PYCR2, LSR, UBE2SP2, KLHL17, RP11-259P6.3, SND1, RP11-86K22.1, SCRIB, PLCD1, B4GALNT4, MEIOB, AC104131.1, ARHGAP6, RNF187, UBE2M, HK1, AC004556.1, ATXN2L, PRRC2A,
OR8G5, FMR1NB, SAGE1, ZBED10P, S100A1, KIF2C, RP11-564D11.3, OR7E12P, OPN1MW2, SSX1, POLRMT, ETV4, RP13-16H11.9, PLXNA1, PPP1R26, RYR1, PCYT2, PKMYT1, RP11-419C19.1, CYC1, MAGEB16, RP11-104C4.4, RP11-419C19.3, IGF2BP1, PES1P1,
TMEM198, AJM1, MDH2, WBP1LP11, RP11-343C2.11, VCX2, RBM42, UQCRH, TRAF7, RPL23AP47, MAGEC2, TUFMP1, EEF2, GFY, VPS37D, FOXP4, HBZP1, SHMT2, THPO, LZTR1, PPFIA3, SCYL1, HOXB4, RPL23AP45, VAT1
